Phenotype: multicellular organismal-level water homeostasis
Species: Danio rerio
Database: ZFIN single-gene phenotypes, by affected structure or process
Description: A chemical homeostatic process involved in the maintenance of a steady state level of water within extracellular body fluids, such as blood, xylem or phloem, of a multicellular organism. This is distinct from maintenance of cellular homeostasis, which occurs within a cell.
Identifier: GO:0050891
Synonyms: multicellular organismal water homeostasis
Parent terms: is a regulation of body fluid levels; is a multicellular organismal-level chemical homeostasis
Child terms with annotated genes: renal water homeostasis (1)
Aspect: biological process

Genes whose perturbation gives this phenotype (1):
- foxi3a (forkhead box I3a): (disrupted) AB + MO4-foxi3a ZDB-PUB-070330-32

Further genes annotated to more specific terms (1):
septin15
